microRNA set: NONHSAG044533
Species: Homo sapiens
Database: miEAA, NPInter mature

microRNAs (4):
- hsa-miR-340-5p
- hsa-miR-362-5p
- hsa-miR-142-3p
- hsa-miR-5590-3p
